microRNA set: PCSK6
Species: Homo sapiens
Database: miEAA, miRTarBase mature

microRNAs (17):
- hsa-miR-219b-3p
- hsa-miR-302f
- hsa-miR-3187-3p
- hsa-miR-3190-5p
- hsa-miR-3652
- hsa-miR-4430
- hsa-miR-4435
- hsa-miR-4505
- hsa-miR-4529-5p
- hsa-miR-454-3p
- hsa-miR-4701-5p
- hsa-miR-548s
- hsa-miR-5787
- hsa-miR-588
- hsa-miR-647
- hsa-miR-6782-3p
- hsa-miR-6842-3p
